butanone chemotaxis defective WBPhenotype:0001085
Caenorhabditis elegans, WormEnrichr library Phenotypes WormBase 2018

Set type: genes associated with a phenotype

Genes (14):
odr-3 daf-12 R13H8.5 egl-32 R13H8.4 daf-16 daf-11 R13H8.3 odr-6 olrn-1 egl-4 inx-19 odr-1 odr-5
